transmembrane receptor protein kinase activity (GO:0019199)
Caenorhabditis elegans, WormEnrichr library GO Molecular Function AutoRIF Predicted zscore

Set type: genes predicted for the term from their co-expression with genes already linked to it

Genes (200):
mec-8, C35E7.4, rrc-1, Y64G10A.7, F57A8.1, syd-2, cey-1, ric-3, K09F5.6, pha-4, R04E5.8, chd-7, epn-1, din-1, W06H8.6, pros-1, F47G4.4, ftt-2, plx-2, dpy-17, apl-1, syg-1, unc-73, atf-2, cutl-28,
spc-1, mig-10, lin-66, smp-1, F14B4.1, asd-2, sma-9, cbp-1, F52G3.1, ptp-3, unc-129, fln-2, F10G8.8, aex-3, ceh-48, lin-1, mab-20, hlh-30, ceh-6, F57G12.1, C02B10.3, elt-6, hlb-1, lin-17, flcn-1,
exc-4, somi-1, attf-4, cst-1, dmd-6, efn-2, dsh-1, unc-70, C06B8.7, lron-11, dys-1, magu-2, F46H5.4, lrch-1, agr-1, T14B1.1, hpk-1, ctn-1, vab-9, nab-1, F26F12.3, rgl-1, ags-3, T19C3.4, bam-2,
dgn-1, sup-12, rsbp-1, pqn-73, ptp-1, fmil-1, ddr-1, klc-2, ncx-3, myrf-2, grk-1, tmc-2, F53B3.5, ZK287.1, his-71, sdn-1, Y67D8C.9, lin-59, alg-1, ttx-1, lgl-1, scd-1, sup-37, gei-4, pes-4,
tag-278, frm-5.1, T20F5.4, dpy-27, chts-1, igcm-1, mig-15, ajm-1, let-526, cdh-9, syd-9, ceh-20, madd-2, syd-1, tlp-1, nsy-4, arrd-25, pptr-1, faxc-1, rig-3, C29H12.6, ddr-2, sax-3, ebax-1, marc-4,
clc-6, ldb-1, C11E4.6, jmjd-3.1, nhr-25, miz-1, dpy-21, zag-1, rgs-1, zfp-1, rhgf-2, ptrn-1, R03H10.2, apb-1, atgp-1, toca-1, nlr-1, kal-1, nhr-1, unc-44, ptr-5, inx-1, F33G12.6, dpy-22, vab-3,
Y97E10AR.1, unc-6, hbl-1, nhr-46, igcm-3, unc-84, tol-1, jac-1, dip-2, C05A9.2, frm-3, F43B10.1, C05E11.3, dep-1, grdn-1, tsp-17, eva-1, shn-1, wrk-1, rig-1, C16H3.3, gei-13, syg-2, eat-16, sem-4,
gogo-1, dlg-1, uig-1, nsy-1, B0353.1, unc-5, gid-2, crb-1, C17H11.6, egl-30, atf-6, ttbk-7, afd-1, T28D6.4, F11D5.1, W03G11.4, ttyh-1, F54E4.3, hmr-1, gpb-1, daf-19, bed-2, set-19, kin-20, ncam-1
